chronic venous insufficiency
Saccharomyces cerevisiae S288C, Alliance of Genome Resources disease annotations

A venous insufficiency that is characterized by lower extremity swelling, hyperpigmentation, pruritus and venous ulceration caused by blood pooling in the veins.

Identifier: DOID:0050853
Synonyms: Chronic Venous Disease; Chronic Venous Insufficiencies
Parent terms: is a venous insufficiency
Evidence codes: IEA electronic annotation

Associated genes (2):
- CTT1 (catalase T): marker via orthology, IEA based on CAT (Hsa)
- CTA1 (catalase A): marker via orthology, IEA based on CAT (Hsa)
